Organism: Mus musculus
Source: miEAA, GO Annotations indirect mature

microRNAs (48):
mmu-miR-466e-3p, mmu-miR-5101, mmu-let-7b-5p, mmu-miR-93-5p, mmu-miR-324-3p, mmu-miR-669m-5p, mmu-miR-743a-3p, mmu-miR-466h-5p, mmu-miR-466i-5p, mmu-miR-466d-5p, mmu-miR-466b-3p, mmu-miR-466a-3p, mmu-miR-297b-5p, mmu-miR-466n-5p, mmu-miR-466a-5p, mmu-miR-17-5p, mmu-miR-297b-3p, mmu-miR-297c-5p, mmu-miR-466d-3p, mmu-miR-743b-3p, mmu-miR-331-5p, mmu-miR-142a-5p, mmu-miR-1198-5p, mmu-miR-34b-5p, mmu-miR-467g,
mmu-miR-466p-3p, mmu-miR-466m-5p, mmu-miR-297a-5p, mmu-miR-466c-3p, mmu-miR-466o-3p, mmu-miR-669m-3p, mmu-miR-466e-5p, mmu-miR-1187, mmu-miR-466j, mmu-miR-511-3p, mmu-miR-3969, mmu-miR-466n-3p, mmu-miR-466p-5p, mmu-miR-1b-5p, mmu-miR-466m-3p, mmu-miR-20a-5p, mmu-miR-466l-5p, mmu-miR-20b-5p, mmu-miR-466k, mmu-miR-106b-5p, mmu-miR-106a-5p, mmu-miR-210-3p, mmu-miR-5098

microRNA set: protein complex involved in cell adhesion (GO:0098636)
